Cell type: Monocyte, Right ventricle
Species: Homo sapiens
Database: CellMarker 2.0
Cell Ontology: CL:0000576
Papers: Selective loss of resident macrophage-derivedinsulin-like growth factor-1 abolishes adaptivecardiac growth to stress. Immunity 2021 (PMID 34363749)
Tissue: Right ventricle
Condition: normal

Marker genes (1):
- FCN1 (ficolin 1): experiment (PMID 34363749)
